Gene list: reproductive system development variant
Species: Caenorhabditis elegans
Database: WormEnrichr library Phenotype AutoRIF Predicted zscore
Set type: genes predicted for the term from their co-expression with genes already linked to it

Genes (200):
hlh-14, EEED8.15, zip-7, pxd-1, C06E1.1, dpy-26, F44F1.6, mig-2, inso-1, cdt-1, ceh-20, sex-1, ZK1053.4, lbp-1, elof-1, sop-2, dgn-1, let-526, lgg-1, spc-1, F33E2.5, Y69A2AR.28, swsn-4, pqn-21, R02D5.1,
T09B4.5, flcn-1, csk-1, lido-9, ddr-2, C01G6.3, atz-1, cec-4, lron-11, asd-1, eya-1, unc-37, syd-2, F52D10.2, F59C12.3, skr-21, sdn-1, mab-20, atf-6, hmg-1.2, C52B9.8, sys-1, gex-2, C16H3.3, sto-1,
cdh-4, hlh-2, citk-1, ztf-6, mig-13, attf-2, F33H2.3, gei-8, clec-266, arrd-4, set-16, jmjd-2, pkn-1, ubc-3, C40A11.4, Y49A10A.2, efl-3, rsp-2, dpy-22, inx-2, hmg-1.1, ebax-1, nrde-3, sup-26, nrd-1,
cht-1, unc-84, chd-3, alg-2, W04A8.4, htz-1, F53B3.5, lgl-1, C40A11.2, dpy-27, C08F1.10, spat-3, coh-1, cav-1, tres-1, elt-1, crb-1, fox-1, skr-20, cec-5, chdp-1, ZK484.3, efn-4, R11G1.7, baz-2,
C09E7.4, afd-1, top-2, die-1, src-1, ten-1, ced-11, arf-1, mig-10, lam-3, swsn-7, ain-2, cst-1, sor-1, hrpr-1, nra-3, F20C5.6, pqn-65, lin-66, F31A3.5, cdc-25.2, tsp-21, cam-1, C17E4.20, C39B5.2,
hmg-11, swan-1, T26C12.3, cnt-2, his-24, pbrm-1, nsy-1, gei-4, K12H6.6, ife-4, unc-130, hil-2, chd-7, dlg-1, adr-1, hil-3, hel-1, bath-9, faxc-1, cdl-1, F54D5.5, hbl-1, spdl-1, dpy-21, cdc-14,
Y82E9BR.17, C35E7.5, C06B8.7, epg-7, ccr-4, ceh-86, dpy-30, let-418, lam-1, sax-3, F48F7.6, E02D9.1, kal-1, pix-1, igcm-4, cfz-2, dhhc-1, fbxc-51, cbp-1, F13C5.2, T24B8.3, ldb-1, mls-2, mec-8, mnp-1,
swsn-1, rsp-6, F46H5.4, fbxc-40, lam-2, his-72, hrpa-1, hmp-1, tam-1, ceh-58, T23C6.4, nono-1, arrd-1, igcm-3, cec-8, pha-4, C05D9.7, C07D10.5, bet-2, hcp-6, F53G2.1, wnk-1, grdn-1, cyd-1, inx-3
